Kinase: TBK1 (TANK binding kinase 1)
Organism: Homo sapiens
Source: KEA3, PTMsigDB library
Content: substrates from PTMsigDB

Substrates (17):
RPS6KB1, PELI1, ESR1, SMCR8, AKT1, IRF5, OPTN, PEBP1, RELA, STING1, STAT6, SQSTM1, IRF7, SIKE1, E2F1, TBK1, IRF3
